Structure: prosomere 3
Species: Mus musculus
Database: Alliance of Genome Resources curated wild-type expression
Identifier: EMAPA:36649
Parent terms: is a prosomere
Aspect: anatomical structure

Genes expressed here (19):
- Barhl1 (BarH like homeobox 1): (TS19, RNA in situ) PMID:16307728
- Dlx2 (distal-less homeobox 2): (TS20, RNA in situ) PMID:9232602
- Dmrt3 (doublesex and mab-3 related transcription factor 3): (TS20, RNA in situ) PMID:41630050
- Dmrta1 (doublesex and mab-3 related transcription factor like family A1): (TS20, RNA in situ) PMID:41630050
- Dmrta2 (doublesex and mab-3 related transcription factor like family A2): (TS20, RNA in situ) PMID:41630050
- Dmrtb1 (DMRT-like family B with proline-rich C-terminal, 1): (TS20, RNA in situ) PMID:41630050
- Enc1 (ectodermal-neural cortex 1): (TS22, RNA in situ) PMID:28958789; (TS19, RNA in situ) PMID:28958789; 1 more
- Epha4 (Eph receptor A4): (TS20, RNA in situ) PMID:24036135
- Foxd1 (forkhead box D1): (TS19, RNA in situ) PMID:9510020
- Hes5 (hes family bHLH transcription factor 5): (TS20, RNA in situ) PMID:28958789; (TS19, RNA in situ) PMID:28958789
- Hoxa2 (homeobox A2): (TS19, immunohistochemistry) PMID:11209945
- Hoxd1 (homeobox D1): (TS19, immunohistochemistry) PMID:11209945
- Mest (mesoderm specific transcript): (TS22, RNA in situ) PMID:28958789; (TS19, RNA in situ) PMID:28958789
- Neurod1 (neurogenic differentiation 1): (TS22, RNA in situ) PMID:28958789; (TS19, RNA in situ) PMID:28958789; 1 more
- Pax6 (paired box 6): (TS19, RNA in situ) PMID:9232602; (TS19, knock-in reporter) PMID:14732405; 1 more
- Ptch1 (patched 1): (TS19, RNA in situ) PMID:9232602
- Tcf12 (transcription factor 12): (TS19, RNA in situ) PMID:28958789
- Tcf3 (transcription factor 3): (TS20, RNA in situ) PMID:28958789; (TS19, RNA in situ) PMID:28958789
- Wnt7b (WNT family member 7B): (TS19, RNA in situ) PMID:9232602
